Organism: Arabidopsis thaliana
Source: Gene Ontology annotations
Aspect: molecular function
Evidence codes: IEA electronic annotation; ISS sequence or structural similarity

Genes annotated directly (1):
- TPC1 (two-pore channel 1): enables, IEA; ISS PMID:11577183

GO term: voltage-gated calcium channel activity
Enables the transmembrane transfer of a calcium ion by a voltage-gated channel. A voltage-gated channel is a channel whose open state is dependent on the voltage across the membrane in which it is embedded.
Identifier: GO:0005245
Synonyms: depolarization-activated voltage gated calcium channel activity; depolarization-activated voltage-gated calcium channel; depolarization-activated voltage-gated calcium channel activity; voltage gated calcium channel activity; voltage-dependent calcium channel activity; voltage-gated calcium ion channel activity
Parent terms: is a calcium channel activity; is a voltage-gated monoatomic cation channel activity
